Organism: Xenopus tropicalis
Source: Gene Ontology annotations
Aspect: biological process
Evidence codes: IBA biological aspect of ancestor; IEA electronic annotation

Genes annotated directly (2):
- corin (corin, serine peptidase): acts upstream of or within, IEA
- pcsk2 (proprotein convertase subtilisin/kexin type 2): acts upstream of or within, IEA | involved in, IBA

Genes annotated directly: involved in, IBA (6):
- pcsk4 (proprotein convertase subtilisin/kexin type 4)
- pcsk5 (proprotein convertase subtilisin/kexin type 5)
- furin (furin, paired basic amino acid cleaving enzyme)
- ece1 (endothelin converting enzyme 1)
- pcsk6 (proprotein convertase subtilisin/kexin type 6)
- pcsk1 (proprotein convertase subtilisin/kexin type 1)

Further genes annotated to more specific terms (5):
ace, ace2, anpep, enpep, ren

GO term: peptide hormone processing
The generation of a mature peptide hormone by posttranslational processing of a prohormone.
Identifier: GO:0016486
Parent terms: is a hormone metabolic process; is a signaling receptor ligand precursor processing
Child terms with annotated genes: angiotensin maturation (5)
